Organism: Homo sapiens
Source: Harmonizome dataset GO Biological Process Annotations 2025
Set type: biological process
Association: gene-biological process associations from curated gene annotations
Measurement: association by literature curation

Genes (12):
- ARF6 (ARF GTPase 6)
- ARL8B (ARF like GTPase 8B)
- CDC50A (cell division cycle 50 P4-ATPase accessory subunit A)
- MICALL1 (MICAL like 1)
- NRP1 (neuropilin 1)
- PACSIN2 (protein kinase C and casein kinase substrate in neurons 2)
- RAB35 (RAB35, member RAS oncogene family)
- RCSD1 (RCSD domain containing 1)
- TOLLIP (toll interacting protein)
- VPS35 (VPS35 retromer complex component)
- WASHC2A (WASH complex subunit 2A)
- WASHC2C (WASH complex subunit 2C)

Gene set: protein localization to endosome
A process in which a protein is transported to, or maintained in, a location within an endosome. (Gene Ontology, GO_0036010)
Link: http://amigo.geneontology.org/amigo/term/GO:0036010
